autosomal dominant congenital deafness with onychodystrophy
Xenopus laevis, Alliance of Genome Resources disease annotations

A syndrome that is characterized by autosomal dominant inheritance of congenital deafness and onychodystrophy and that has material basis in heterozygous mutation in the ATP6V1B2 gene on chromosome 8p21.

Identifier: DOID:0080720
Synonyms: AUTOSOMAL DOMINANT DEAFNESS - ONYCHODYSTROPHY SYNDROME; congenital deafness, and onychodystrophy, autosomal dominant; DDOD; DDOD syndrome
Parent terms: is a autosomal dominant disease; is a physical disorder; is a syndrome; is a Malformed Nails; is a Deafness; is a Tooth Abnormalities
Evidence codes: IEA electronic annotation

Associated genes (2):
- atp6v1b2.L (ATPase, H+ transporting, lysosomal 56/58kDa, V1 subunit B2 L homeolog): implicated via orthology, IEA based on ATP6V1B2 (Hsa)
- atp6v1b2.S (ATPase, H+ transporting, lysosomal 56/58kDa, V1 subunit B2 S homeolog): implicated via orthology, IEA based on ATP6V1B2 (Hsa)
